# Hepatitis

Organism: Homo sapiens
Source: DisGeNET, all sources
Class: Disease or Syndrome

Score 0.3 or more (15):
- FASLG (Fas ligand)
- IFNG (interferon gamma)
- ALB (albumin)
- HMOX1 (heme oxygenase 1)
- PARP1 (poly(ADP-ribose) polymerase 1)
- CAT (catalase)
- ATP7B (ATPase copper transporting beta)
- F2R (coagulation factor II thrombin receptor)
- GZMB (granzyme B)
- INS (insulin)
- ENPP2 (ectonucleotide pyrophosphatase/phosphodiesterase 2)
- SPARC (secreted protein acidic and cysteine rich)
- TF (transferrin)
- KEAP1 (kelch like ECH associated protein 1)
- GNMT (glycine N-methyltransferase)

Score 0.1 to 0.3 (66):
- SERPINA1 (serpin family A member 1)
- FOXP3 (forkhead box P3)
- FAS (Fas cell surface death receptor)
- STAT1 (signal transducer and activator of transcription 1)
- CLEC7A (C-type lectin domain containing 7A)
- AFP (alpha fetoprotein)
- XIAP (X-linked inhibitor of apoptosis)
- ATP7A (ATPase copper transporting alpha)
- BTK (Bruton tyrosine kinase)
- C1S (complement C1s)
- CASP10 (caspase 10)
- CD3D (CD3 delta subunit of T-cell receptor complex)
- CD3E (CD3 epsilon subunit of T-cell receptor complex)
- CD247 (CD247 molecule)
- CD79A (CD79a molecule)
- CD79B (CD79b molecule)
- CYP7A1 (cytochrome P450 family 7 subfamily A member 1)
- GABRG3 (gamma-aminobutyric acid type A receptor subunit gamma3)
- GPR35 (G protein-coupled receptor 35)
- GPT (glutamic--pyruvic transaminase)
- GUSB (glucuronidase beta)
- IGHM (immunoglobulin heavy constant mu)
- IGLL1 (immunoglobulin lambda like polypeptide 1)
- IL1B (interleukin 1 beta)
- IL6 (interleukin 6)
- IL12A (interleukin 12A)
- IL12RB1 (interleukin 12 receptor subunit beta 1)
- IL17A (interleukin 17A)
- IRF5 (interferon regulatory factor 5)
- MST1 (macrophage stimulating 1)
- PGM1 (phosphoglucomutase 1)
- PIK3R1 (phosphoinositide-3-kinase regulatory subunit 1)
- POU2AF1 (POU class 2 homeobox associating factor 1)
- PRKCD (protein kinase C delta)
- SKIC2 (SKI2 subunit of superkiller complex)
- SPIB (Spi-B transcription factor)
- TCF4 (transcription factor 4)
- TCF3 (transcription factor 3)
- TGFB1 (transforming growth factor beta 1)
- TLR4 (toll like receptor 4)
- TNF (tumor necrosis factor)
- TP53 (tumor protein p53)
- TPP2 (tripeptidyl peptidase 2)
- TBX19 (T-box transcription factor 19)
- CYP7B1 (cytochrome P450 family 7 subfamily B member 1)
- TNFSF15 (TNF superfamily member 15)
- RASGRP1 (RAS guanyl releasing protein 1)
- SLC25A15 (solute carrier family 25 member 15)
- TRAF3IP2 (TRAF3 interacting protein 2)
- TNPO3 (transportin 3)
- SHPK (sedoheptulokinase)
- IL17RA (interleukin 17 receptor A)
- BLNK (B cell linker)
- IL22 (interleukin 22)
- LRRC8A (leucine rich repeat containing 8 VRAC subunit A)
- TTC7A (tetratricopeptide repeat domain 7A)
- MMEL1 (membrane metalloendopeptidase like 1)
- ITCH (itchy E3 ubiquitin protein ligase)
- SYT16 (synaptotagmin 16)
- IL17RC (interleukin 17 receptor C)
- NAV2 (neuron navigator 2)
- IL33 (interleukin 33)
- IL17F (interleukin 17F)
- NLRP3 (NLR family pyrin domain containing 3)
- GLIS3 (GLIS family zinc finger 3)
- CASC15 (cancer susceptibility 15)

Score below 0.1, mostly text-mined (575):
SLC17A5, PTGS2, MIR122, CYP2E1, IL4, IL10, CXCL10, IFNL3, HLA-DRB1, IFNA1, IL18, CCL4, BCL2, HMGB1, IFNA13, IL1A, MT-CO2, NOS2, SPP1, TLR2, VIPR1, SOCS3, PDLIM5, KLRK1, CD274,
GOLM1, NAT2, CASP1, CTNNB1, FBL, CXCL2, GSTM1, IL1RN, CXCL8, LEP, MYD88, CCL2, RIPK1, TNFSF10, RBM45, MIR223, MTCO2P12, AGT, ABCC2, CCN2, ESRRB, GCG, GGT1, GLP1R, GSTT1,
HFE, HGF, HIF1A, IFNA2, IL2, IL5, LGALS1, LGALS3, LGALS9, SMAD2, NFE2L2, PAEP, STAT3, RIPK3, SIRT1, IL17D, TLR9, EHMT1, IL27, KLRC4-KLRK1, AHR, APOE, OPN1SW, CASP8, CD40,
CDKN2A, CREB1, CRK, MAPK14, CTLA4, ACE, EPHX1, EXT1, F10, FCGR2B, GABPA, CXCR3, GSR, HLA-A, HLA-G, ICAM1, IFNB1, IL13, TNFRSF9, ISG20, JUN, KRT18, LTBR, EPCAM, MEFV,
MYC, NFKB1, NOTCH1, P2RX7, PCSK1, PECAM1, PON1, PPARA, MAPK1, MAPK8, RELA, RIT2, RNASEL, S100A4, CCL16, CXCL11, CXCL12, SMN1, SMN2, ADAM17, TLR3, TXN, VDR, MANF, AIMP2,
NR0B2, SPAG9, GRAP2, PTGES, CCL4L2, CLOCK, ABCB6, IL18BP, AHSA1, TXNIP, FGL2, RNF19A, POLDIP2, NOX4, TLR7, NCKIPSD, UGT1A1, AHI1, MYDGF, RETN, KLHL1, IL21, MBOAT7, TIPE2, GPT2,
EMB, SLCO6A1, IL34, IFNL1, GSTK1, CCL4L1, MIR146A, MIR155, MIR29A, GGTLC5P, GGTLC3, GGT2P, CCR2, GGTLC4P, ZGLP1, SYCE1L, CD24, SERPINA3, ACTB, ACTG1, ACTG2, ADA, ADAR, AFM, AGRP,
ALDH2, AMELY, APBA2, APC, AIRE, BIRC5, APOA2, APOB, APOC3, APP, ARRB2, B2M, BCHE, BDH1, CEACAM1, BSG, CALR, CASP3, CCNE1, CD1D, CD5L, CD14, MS4A1, CD80, CD44,
CD58, CD59, CD68, CD81, CDK1, CDKN1A, CDKN2B, CDSN, CETP, CIDEA, CLU, CLTC, CCR4, CMKLR1, CNR1, COL11A2, COL15A1, COMP, MAP3K8, COX8A, CPT1A, CPT1B, CPT2, ATF2, CRP,
CSE1L, CSF3, NCAN, CTNND1, CUX1, CX3CR1, CYP1B1, CYP2A6, CYP2B6, CYP2C19, CYP2C9, CYP3A4, CYP19A1, CYP27A1, DDX3X, DECR1, DLAT, DMBT1, DPP4, ATN1, ECHS1, EPHA1, ESR1, F2, F9,
FCGR3A, FCGR3B, FLT3LG, FUT8, GCKR, B4GALT1, GJA1, GPC3, GLI2, GNB3, GPR39, GRB2, GRN, NR3C1, GSK3B, GSPT1, GSTP1, HABP2, HAS1, HAS3, UBE2K, HLA-C, HLA-DQA1, HMGA1, NR4A1,
HNF4A, HNRNPA1, HNRNPA2B1, HPGD, HSF1, IGF1, IGFBP7, IGH, IL2RA, IL4R, IL9, IL9R, IL12B, INSR, IRS1, ITGAM, JUNB, KIR2DS1, KIR3DL2, KLRB1, KRT7, LBP, LCN2, LDLR, LEPR,
LGALS3BP, LSAMP, LTBP2, MARCKS, SMAD3, SMAD7, MAS1, MBL2, MDM2, MGMT, CD99, MIF, CXCL9, MLH1, NR3C2, MMP9, MMP13, CD200, MPO, MSD, MT-CYB, MTHFR, MTTP, MYCN, NCAM1,
NGF, GNE, CNOT3, OGG1, OPRM1, OTC, OXA1L, P2RX1, P2RX3, P2RX4, P2RX5, P2RY1, P2RY2, PC, PDCD1, PGF, ABCB1, ABCB4, PHB1, PIGR, PIK3CA, PIK3CB, PIK3CD, PIK3CG, PLP2,
PML, POLD1, PPARG, PTEN, PTGS1, PTPN11, PTPRO, RAG2, RAP1A, RARRES2, RDX, RHD, BRD2, RRM2, SORT1, S100A9, S100B, SARS1, SERPINB3, SERPINB4, CCL20, SELP, SFPQ, SFRP5, ST6GAL1,
SLC4A1, SMPD1, SON, SOX11, SPINT1, AKR1D1, TRIM21, RO60, SYT1, MAP3K7, TAFAZZIN, SERPINA7, TDO2, TGFA, TGFB2, TIMP2, TP73, NR2C2, TRAF6, TNFRSF4, TYRO3, UBE2D1, UMOD, USP4, UROD,
VCAM1, VEGFA, VIM, VTN, XRCC1, NELFE, TFEB, CDR3, SYMPK, SMARCA5, SOCS1, FADD, PROM1, NR1I2, ARHGEF7, SPHK1, SQSTM1, DDX18, ARTN, P2RX6, MYOM2, DCLK1, IL32, MSC, TCEAL1,
ADIPOQ, FADS2, FHL5, GDF15, CXCL14, BCAR1, RIPOR2, PARP2, NAMPT, TLR6, YAP1, MERTK, ATG7, ARFGEF1, SLCO1B1, IVNS1ABP, POSTN, CXCR6, TNFSF13B, ALDH1L1, GTF2A1L, STON1, ESM1, VSIG4, ACOT7,
MGLL, P2RX2, KIF1B, COLGALT2, KDM6B, ARC, PIK3R5, SMUG1, BAMBI, TIPARP, SETBP1, SIGLEC7, NSG1, LAMP3, BBC3, IL37, IL17C, HPGDS, SETD2, ICOS, TBX21, ERVW-1, ASCC1, NDUFA13, CPA4,
SIRT6, IL23A, TDP2, NBAS, TREM2, TREM1, KRT20, RHOF, DDX56, SARS2, RCBTB1, PBK, SLAMF8, CHPT1, SEMA6A, HAMP, JAM2, APOBEC3G, ERVK-6, SAMSN1, NOD2, IFIH1, GORASP1, DEPTOR, WNK1,
MPPE1, FTO, DHX58, BIRC7, RNF34, HKDC1, WDR26, PNPLA3, LPAL2, ARHGAP24, JAM3, TRIM55, TRIM63, TSLP, SLAMF9, TIMD4, GGTLC1, PGLYRP2, VASN, PLD4, IL17RE, COMMD1, PGAM5, ARID2, MLKL,
IPMK, REXO1L1P, PCSK9, SGMS1, COPD, HNF1A-AS1, STON1-GTF2A1L, FFAR4, ABCB5, GOLGA6A, ACTBL2, ARSH, MALAT1, CHKB-CPT1B, MIR106B, MIR139, MIR143, MIR145, MIR196A2, MIR200A, MIR203A, MIR210, MIR215, MIR29B1, MIR29B2,
MIR29C, MIR96, MIR98, POTEKP, MIR328, MIR4435-2HG, MIR429, MIR451A, MIR499A, HYCC1, POTEM, H3P16, MIR602, POTEF, HULC, TEC, MICA, TMX2-CTNND1, P2RX5-TAX1BP3, ERVK-20, LOC102724197, ERVK-32, LOC110806263, H3P10, H3P40

UMLS: C0019158
